# infective endocarditis

Organism: Homo sapiens
Source: Harmonizome dataset DISEASES Text-mining Gene-Disease Association Evidence Scores
Set type: disease
Association: gene-disease associations from automated text-mining of biomedical literature
Measurement: association by text-mining

An endocarditis that is characterized by inflammation of the endocardium caused by infectious agents. (Human Disease Ontology, DOID_0060000)

Genes (128):
FN1 AMDHD2 CRP SH3BP5 PRTN3 DLL1 CNMD MTM1 NPL GLRXP3 SERPINH1 SUMF2 AQP9 MSRA GAPDHS OR10T2 AGRN CAT PEX19 FCGR2A TAX1BP1 SSRP1 CD4 FAM120A LEFTY1
ERAS PRB3 C1QBP OR5K1 CYP4V2 OR3A1 SUCLG2 PLAT MUC21 DNPH1 CEACAM8 NECTIN1 LBP F3 SERPINC1 MARCO GNPDA1 IL6 F2 CD79A ITGA2B CXCL16 IGLV9-49 ENTPD2 PER2
IVD PPIA BAG6 GAPDH PHF12 MOGS TNNI3 PER1 PIK3C2A DYNC1I2 NALF2 RGMB TBX1 OR4F29 MPO S100A11 ALB ATG4C HM13 ENO1 LCK KIF21A PIDD1 PPBP CSF1R
VWF PLG ELOVL6 F12 MAFB KRT83 ZNF77 SCG5 ADGRV1 OR6B2 SMUG1 PPEF1 SERPINE1 PTPRN2 SRPX2 F5 ICAM1 MPIG6B TXNRD1 HPR CR2 LYZ CXCL8 JMJD6 MATK
OR10R2 VCAM1 PTH1R TLR2 SELP PRSS21 ODC1 GPR162 F8 WIF1 ITGB3 JPT1 TNF SLC25A16 AHR LPO RFXANK FTH1 FTL CEACAM6 CFP IVL GLUL POMC PTCH1
CFH KDR MAPK8
